Organism: Mus musculus
Source: miEAA, GO Annotations indirect mature

microRNAs (11):
- mmu-miR-425-5p
- mmu-miR-758-3p
- mmu-miR-30c-5p
- mmu-miR-30a-5p
- mmu-miR-362-5p
- mmu-miR-384-5p
- mmu-miR-124-3p
- mmu-miR-30e-5p
- mmu-miR-30b-5p
- mmu-miR-149-5p
- mmu-miR-30d-5p

microRNA set: protein insertion into mitochondrial inner membrane (GO:0045039)
